PMC9441509-ceo-2022-00206-suppl5.xlsx-Sheet1-Suppelmental Table 5 Validation Of The Inverse Correlation Patterns Of 924 Genes In Nthy V600E Cells And TCGA PTC Tissue With BRAF Mutation BRAF
Homo sapiens, Enrichr library Rummagene kinases

Study: PMC9441509
Set type: gene sets mined from supplementary tables of open-access papers
Resource: https://rummagene.com/

Genes (683):
RAB6B, KANK2, RNF207, ZNF362, FSTL1, STK25, LYPD1, PLEK2, TMEM8B, DIABLO, VANGL2, AHNAK, PLAAT3, PDPR, VGLL2, ATRN, VGF, GPX3, RARRES2, MAPK6, INSIG1, PPP1R3C, DNMT3B, NSUN5P2, TFAP2A,
GPRIN2, CYTL1, TUB, HDHD2, SNX7, PPP1R12B, SMIM1, HSF2, DBNDD1, IL15, RAP1GAP, PTPRA, CCNF, TPM1, TUBA4A, GFRA1, DNAJC4, GLI3, ERBB3, MTSS2, GLOD4, TMEM45A, ACAT2, IRF8, FLYWCH2,
RYBP, ZBTB46, MPST, GPRC5C, SHANK3, TIMM8B, SLC12A8, VPS28, MACROH2A2, RCOR2, UBE2L6, P2RX6, ZNF395, MRTFB, CABLES2, PHF13, COL16A1, MTF2, C1QL1, SAP25, SUN1, LRRN2, CADM1, EHBP1L1, RAN,
ETNK2, CDK5RAP3, RAB15, WNT5A, TEAD3, SLC4A11, RUFY1, FGFR4, LYSMD4, PLEKHA2, FGFR3, UQCRQ, ANXA3, UQCRC1, VASN, PKD2, MTMR3, AIF1L, RILPL1, FDFT1, SLC22A17, CLEC16A, PRMT6, SCPEP1, CHN1,
FAM133A, CGNL1, ATXN10, MTG1, LIMK2, MDK, DDX41, PLAGL1, FRMD8P1, CGN, MBP, TUBB6, EXO5, LIMS2, ZNF775, PRDX5, RAB20, FAM163A, IL6ST, AGAP3, CTHRC1, CRISPLD2, KLC3, ACOT4, CCDC138,
BNIP3, CAND2, IDH2, GUSB, GDPD5, SREBF1, POLR2J2, SERAC1, IGFBP3, HOXC8, CHST13, CKAP4, MSRB1, CHFR, AGFG2, CDK14, GCSH, ARNT2, SLC30A3, PRRT3, DBI, CHCHD10, DAGLA, EPB41L5, ABCC3,
MAP1LC3A, SLC16A3, GNG7, MEST, HFE, SULF2, NMU, UBE4B, ROR2, IDH1, DGAT1, PPM1E, PCGF6, CSTB, B4GALT1, BABAM2, PDGFB, POFUT2, OLFML2A, PPL, MOXD1, ATP6V1A, NPPB, NRG1, USP46,
AP4E1, ITGB4, CORO1A, BLVRA, CENPV, RALBP1, ZC3HC1, PGAM1, FAT4, TRABD, PITPNM1, TP53BP1, DTD1, PTPRE, TM7SF2, PHLDB1, ISL1, FUCA1, TEF, MX1, SSBP2, CCDC136, SRI, PNPLA8, CD40,
RRBP1, CYB5R3, A4GALT, MIF, ME1, MYO1C, FNDC4, PIK3CD, PLPPR5, ADAMTS7, MIS12, JMJD8, SCRN1, TCEA2, MCM7, PRICKLE1, SCARF2, CXCL16, TMEM97, DBF4, FZD9, GSTM3, CNIH2, TMSB10, SLC38A3,
JDP2, MATN2, TET1, LITAF, PAPSS2, NTF3, DSC2, HBP1, GDF15, XRN2, GPX7, TUBB2B, GTF2IRD1, OLFML2B, EIF4E3, DYSF, RAB11FIP1, ZBTB48, RIMKLA, GDF6, EFNB3, UBE2H, ALDH4A1, DYM, KATNAL1,
PLBD1, FAIM, MOCOS, PSMA5, BBS9, CASZ1, PRUNE2, STMND1, OCLN, HPSE, SAMM50, NICN1, RBPMS2, LPAR2, CTNNA1, EPB41L3, SLC75A1, COL9A2, MAPRE2, DDAH2, TMEM120A, DSTN, SERPINB6, KREMEN2, SLC22A5,
PLXND1, PRR5, SELENOO, SUSD3, RGS7, FKBP14, NSUN5, CAMTA1, ZNF32, NQO2, SLC6A9, POLR2J, HOOK1, PGRMC2, EBF1, MALL, RBCK1, ASPHD2, SMO, TMEM256, VASH2, SGCE, MX2, NADK, KRIT1,
PRKCZ, MRAS, CDC25B, PTEN, LSM5, FBLN1, ADA, ATOH8, CCDC74B, GNAI1, SOX12, ACKR3, EML4, FHOD1, NARF, FOXN3, SPINT2, CYP24A1, PLXNB2, RARA, COL1A1, ECHDC3, FAM234A, CYP51A1, TBCA,
S100A10, SLC25A40, MKRN4P, ARHGEF10, PEG10, COX17, ADD1, RASSF7, SIDT2, ZFP90, ADAMTS2, TUBB2A, PTPRN, SPIRE1, GYPC, DDR1, MXD3, RBP7, RASSF4, NIPAL3, NPTN, XPNPEP1, ARID1A, FADS2, MYL12A,
LMO1, CPT1B, PTPRM, DSP, FARP1, RHEB, CTSH, PYCARD, PALM, ZFP3, RUNX3, PGAM4, SPIDR, TMEM107, FBXO6, PLAC8, FASTK, PFKP, MYL12B, BIN1, CABP7, ALG10, H1-0, PCYOX1L, LAYN,
STARD10, RNF130, SLFN13, LZTS2, ZBTB42, DLK2, GREB1L, MYBL2, UNC45A, AFF4, VEGFB, TDG, MAP6D1, RADIL, RAB31, PDLIM1, PXYLP1, URGCP, SLC25A13, ABCC5, PAPLN, GCC1, HDAC7, HOMER2, INTS12,
SLCO3A1, BMPER, NFIB, TECPR1, GALNT11, WDR33, CCDC85C, PEX6, LRRC61, TAX1BP1, ISYNA1, SCD, FBXO2, ABHD12, ADD3, FADS3, MAGOH, ATF3, FGF18, HIP1R, FLNB, CELSR2, HSPB1, JUP, ETS2,
ENO2, DGCR2, ALG10B, PAOX, MGMT, DENND11, ZNF467, PRSS23, ADCY9, FSTL3, CXXC5, SERPINH1, CD14, SLC37A3, DDHD2, PANX2, TMEM91, KDM5B, LRRC32, MAP1B, HDHD5, MARCKSL1, EFNA1, OPRL1, LEPR,
NUAK1, STOX2, KAZN, POLR2J3, SLF2, CUX1, PRR36, SAMD11, CDC42EP5, SLC26A11, TMEM14A, AP1M2, SMAD7, BACE2, AZIN2, RASD2, MMP2, UBXN2A, FRMD8, ADAMTSL4, ATOX1, MACROH2A1, ATP5F1A, FBLN2, HEYL,
ZNF580, GRB10, SPNS1, CLK3, ARL4A, SACK1H, SCMH1, MRPS6, IFI30, VASH1, WWC1, ESCO1, SELENOM, FAM50B, MIER1, NINL, RHPN2P1, KLHDC8B, HAPLN3, FAM133B, PLIN2, DNAJB6, NDRG2, OBSL1, ASS1,
PLCE1, ANKDD1A, SBK1, SNX5, PARP9, COL6A1, GLIS3, MT1X, PTH1R, CCDC74A, SSPN, CASP2, PON2, CDO1, KRABD3, FAM53B, CDH2, ATG5, CARD10, CHKA, PGM1, ERBB2, PBX4, BRI3, GPS2,
UBE2F, ALDOA, P4HA2, SMAD6, COMMD4, CPT1C, PAXX, SNRPB2, PLEKHA1, RHPN2, RHOD, ABHD8, HMGN2, PRRX2, LRRC42, KIAA1217, FAM110A, KCNH3, NDUFA12, MLLT11, PPP3CC, DOCK2, IFFO2, P2RY6, STXBP2,
WDR91, PLA2G15, RBX1, LRRC20, AFAP1L2, CRLS1, NANP, RFC4, CLDN23, OCEL1, CYP1B1, IER3, GCHFR, SCARA3, GNB2, FTH1, TSTD1, MEGF6, CD276, MAD2L2, MGAT1, PFN1, LCMT2, SMARCD3, PMP22,
TNFRSF19, GAA, RAP1GDS1, SLC27A3, DPYSL4, MTUS1, INA, PIMREG, MKRN1, NCAPG2, ACTB, ZC3H12A, YBX2, AP2M1, MT2A, TFIP11, TP53INP1, PTPN2, RSPH3, SLC7A5, ABRAXAS2, PDXP, CCM2, ARHGEF16, RNF144B,
JOSD1, CD70, SMAD3, ITGB3, DVL2, GGA2, CAV1, RERE, SGSM3, PER3, RTL6, ZFYVE16, SLC9D1, TWSG1, MAL, EFEMP2, ADAMTS5, SLFN11, TPM2, MYL9, B4GALT7, CENPB, ALDH2, KRT7, NCOA4,
RND2, ABCG1, CAST, APLP1, RPP25, DRC11, PTGIS, CHST15, SH3BP4, PPCS, SNTA1, CLDN11, C1QL4, ELOVL2, CHAF1B, GRINA, MYADM, EPHB4, DUSP18, TESK1, RRAGC, ZMYM5, MCM8, RPS23, WTIP,
ERI3, SLC29A2, PALLD, HSPA2, EBF4, TTC39C, ADCK2, AHDC1, RELL2, TSPAN9, F2R, NGF, TMEM222, LBH, MN1, UPP1, LRATD2, TENT5B, ZNF280B, BOK, NRSN2, TP53I11, IGFBP7, STC2, TMEM134,
NT5DC2, BCAT1, EFHD1, INHBB, SYT11, HMGCR, CPE, MCOLN3
